Disease: migraine
Species: Xenopus tropicalis
Database: Alliance of Genome Resources disease annotations
Description: A brain disease that is characterized by moderate to severe headaches, nausea, extreme sensitivity to light and sound and intense unilaterial throbbing or pulsing.
Identifier: DOID:6364
Synonyms: abdominal migraine; abdominal migraines; acute confusional migraine; acute confusional migraines; cervical migraine syndrome; cervical migraine syndromes
Parent terms: is a Primary Headache Disorders
Child terms with annotated genes: Stormorken syndrome (2); migraine with aura (12); migraine without aura (3)
Evidence codes: IEA electronic annotation

Associated genes (18):
- LOC100495198 (amine oxidase [flavin-containing] A): implicated via orthology, IEA based on MAOA (Hsa)
- maoa (monoamine oxidase A): implicated via orthology, IEA based on MAOA (Hsa)
- LOC100495918 (C-type natriuretic peptide 1): marker via orthology, IEA based on NPPB (Hsa)
- phactr1 (phosphatase and actin regulator 1): implicated via orthology, IEA based on PHACTR1 (Hsa)
- calcb (calcitonin-related polypeptide beta): marker via orthology, IEA based on Calca (Rno) | implicated via orthology, IEA based on CALCA (Hsa)
- tnf (tumor necrosis factor): implicated via orthology, IEA based on TNF (Hsa)
- nos3 (nitric oxide synthase 3): implicated via orthology, IEA based on NOS3 (Hsa)
- esr1 (estrogen receptor 1): implicated via orthology, IEA based on ESR1 (Hsa)
- fos (FBJ murine osteosarcoma viral oncogene homolog): marker via orthology, IEA based on Fos (Rno)
- trpv1 (transient receptor potential cation channel, subfamily V, member 1): implicated via orthology, IEA based on TRPV1 (Hsa)
- cd40lg (CD40 ligand (TNF superfamily, member 5, hyper-IgM syndrome)): marker via orthology, IEA based on CD40LG (Hsa)
- cacna1e (calcium channel, voltage-dependent, R type, alpha 1E subunit): implicated via orthology, IEA based on unc-2 (Cel)
- mfn1 (mitofusin 1): marker via orthology, IEA based on Mfn1 (Rno)
- htr7 (5-hydroxytryptamine (serotonin) receptor 7, adenylate cyclase-coupled): implicated via orthology, IEA based on Htr7 (Rno)
- kcnk18 (potassium channel, two pore domain subfamily K, member 18): implicated via orthology, IEA based on KCNK18 (Hsa)
- cacna1a (calcium channel, voltage-dependent, P/Q type, alpha 1A subunit): implicated via orthology, IEA based on CACNA1A (Hsa), unc-2 (Cel)
- mthfr (methylenetetrahydrofolate reductase (NAD(P)H)): implicated via orthology, IEA based on MTHFR (Hsa)
- ednra (endothelin receptor type A): implicated via orthology, IEA based on EDNRA (Hsa)

Further genes annotated to more specific terms (13):
atp12al, atp1a1, atp1a2, atp1a3, atp4a, dbh, drd2, ldlr, LOC100494223, orai1, scn1a, stim1, trpv3
